Organism: Caenorhabditis elegans
Source: WormBase anatomy annotations

Genes expressed here (5):
- ten-1 (EGF-like domain-containing protein;Teneurin-1;Tox-GHH domain-containing protein): WBPaper00025239
- hcp-3 (Histone H3-like centromeric protein hcp-3): uncertain, WBPaper00005281
- egl-18 (Putative transcription factor egl-18): WBPaper00004833
- hlh-2 (Helix-loop-helix protein hlh-2): WBPaper00002826
- elt-6 (Transcription factor elt-6): WBPaper00004833

Genes expressed here: WBPaper00040986 (27):
T22C8.3, ceh-41, nfyb-1, sup-37, dpl-1, C50F7.5, dhhc-10, die-1, lin-1, ceh-43, elt-1, eef-1A.1, rbm-26, hmg-1.2, moe-3, ceh-21, pbrm-1, egl-27, swsn-7, R144.3, sma-9, C25D7.10, cdc-5L, lin-26, fkh-4,
lin-32, saeg-2

Structure: ABprapaaa
embryonic cell
Identifier: WBbt:0005961
Parent terms: is a embryonic cell
